Organism: Homo sapiens
Source: Enrichr library Rare Diseases AutoRIF ARCHS4 Predictions
Set type: genes associated with a disease
Resource: https://amp.pharm.mssm.edu/geneshot/

Genes (200):
NCF1 CXCL16 GRN TCIRG1 SLC43A2 ARHGAP27 NCF1B IRAK2 ANXA11 ARHGEF11 NINJ1 WAS RIN3 STXBP2 FURIN CSF1R HCLS1 SLC2A6 LILRA6 CCR5 MCL1 RPS6KA1 RXRA AOAH LILRB4
MYO9B IER3 CCR1 CYTH1 FCGRT EFHD2 TREM1 PTAFR MVP NUCB1 EHBP1L1 TMBIM1 ARHGEF2 HLA-B LITAF TFE3 ELL LAMP1 CD68 TNFAIP2 CYBB APOBR ARAP1 TNFSF13 MYO1F
FCER1G CSF2RB ICAM1 CYTH4 TICAM1 STAT6 ADGRE2 GPSM3 EHD1 PLAUR KLF13 ZC3H12A GAK MAN2B1 PACSIN2 LRRC25 TGFB1 MAP3K11 HK3 CD4 TAP1 SH3BP1 LILRB1 IFNGR2 ADA2
OSCAR PILRA CYBA PNPLA6 ADORA2A LILRB3 NADK SECTM1 GNAI2 CXCL3 LGALS9 TLR8 DHX58 TPP1 C5AR1 SQOR LILRB2 LRP10 HELZ2 SIGLEC9 PRKCD NCF2 HLA-A TYROBP SLC15A3
ADAM8 KCNQ1 ABCD1 ADGRE5 TGOLN2 VSIR USF2 NFKB2 TNIP1 PSAP SRC VASP BCL3 PIM3 SPI1 CTSZ RHOG CREG1 C3AR1 TLR4 EMILIN2 TLR2 MOB3C ARRB2 GBP2
TNFRSF14 UNC93B1 TOM1 RAB35 HCK AP5B1 PLCB2 GRK2 SUN2 IFI30 IL10RA TRIM25 STK40 FMNL1 TBXAS1 NPL ITGAX CHMP4B LAPTM5 GRINA CTDSP1 MGAT1 ITM2B PARP10 RAPGEF1
CTSS IL13RA1 TYMP IL17RA ACSL1 ISY1-RAB43 RAB5C CHST15 OGFR AMPD3 AQP9 NFAM1 RELT RNF19B PIK3AP1 NOD2 IL6R PPP1R18 LYN FGR ELF4 PIK3R5 SIRPA CD163 PFKFB3
NFKB1 MPEG1 TNFRSF1A CEBPB CD14 MAPKAPK2 ZNF710 HLA-E SUSD6 THEMIS2 RELB STX11 FOSL2 SBNO2 SMAP2 TMEM127 PLEKHM2 GAA TNFRSF1B GRAMD1A GMIP PLEKHO2 GPR84 SIGLEC1 MAP2K3

Gene set: Clostridium difficile
